Organism: Rattus norvegicus
Source: Gene Ontology annotations
Aspect: molecular function
Evidence codes: EXP inferred from experiment; IBA biological aspect of ancestor; IDA direct assay; IEA electronic annotation; ISO sequence orthology; ISS sequence or structural similarity; NAS non-traceable author statement; TAS traceable author statement

Genes annotated directly (4):
- Pfkfb1: enables, EXP PMID:2848802; IDA PMID:7619077; IEA; IBA; 1 more
- Pfkfb2: enables, TAS PMID:1652483; IEA; ISS; IBA; 1 more
- Pfkfb3: enables, IEA; ISS; IBA; ISO
- Pfkfb4: enables, IDA PMID:1651918; IEA; IBA; ISO

Complexes and other annotated entities (2):
- 6-phosphofructo-2-kinase/fructose-2,6-biphosphatase 2 complex: enables, NAS PMID:15581487
- 6-phosphofructo-2-kinase/fructose-2,6-biphosphatase 4 complex: enables, ISS

GO term: 6-phosphofructo-2-kinase activity
Catalysis of the reaction: beta-D-fructose 6-phosphate + ATP = beta-D-fructose 2,6-bisphosphate + ADP + 2 H+.
Identifier: GO:0003873
Parent terms: is a phosphofructokinase activity
